# Acute myeloblastic leukemia type 7

Organism: Homo sapiens
Source: Enrichr library Rare Diseases AutoRIF ARCHS4 Predictions
Set type: genes associated with a disease
Resource: https://amp.pharm.mssm.edu/geneshot/

Genes (200):
ABCC1, ACIN1, ACTR2, ADAM8, ADAR, ADCY7, ADGRE5, AKNA, ANAPC2, ANXA11, AP5B1, APBB1IP, APOBR, ARAP1, ARHGAP27, ARHGAP30, ARHGAP4, ARHGAP45, ARHGEF1, ARHGEF18, ARHGEF2, ARRB2, ATP2A3, ATXN2L, ATXN7L3,
BCL3, CHST11, CLASRP, CLCN7, CMTR1, CNOT3, CORO1A, CRTC2, CSF2RB, CSK, CSNK1G2, CTDSP1, CYBA, CYTH1, DCAF15, DENND4B, DIAPH1, DNM2, DOCK2, DOCK8, DOK3, EFHD2, EHBP1L1, EHD1, ELF4,
ELL, EML3, FBRS, FERMT3, FMNL1, FURIN, GAK, GATAD2A, GMIP, GNAI2, GPSM3, GRAMD1A, GRK2, GRK6, GRN, HCK, HCLS1, HLA-A, HLA-B, HNRNPL, HNRNPUL1, IKZF1, IL10RA, IL17RA, IL4R,
IRF5, ISY1-RAB43, ITGAX, KDM2A, KDM5C, KHNYN, KLF13, KLF16, LAPTM5, LCP1, LGALS9, LILRB2, LRCH4, LYN, MAN2B1, MAPKAPK2, MCL1, MGAT1, MOGS, MSN, MYO1G, MYO9B, NADK, NBEAL2, NCF2,
NCF4, NCKAP1L, NFKB1, NFKB2, NLRC5, NOD2, NOP9, NRROS, NUP210, OGFR, OSCAR, PARP10, PARVG, PBX2, PHRF1, PIK3AP1, PIK3CD, PIK3R5, PIM3, PLCB2, PLEKHO2, PPP1R18, PPP1R9B, PPP6R1, PRKCD,
PRMT2IP, PTK2B, PTPN1, PTPN6, RAB35, RAPGEF1, RASSF5, RELB, RELT, REXO1, RHOG, RIN3, RNF19B, RP11-488L18.4, RPS6KA1, SART1, SBNO2, SEPTIN9, SF1, SH3BP1, SHKBP1, SIPA1, SMAP2, SMCR8, SP1,
SPI1, SRRM2, STAT5A, STAT5B, STAT6, STK40, STX11, STXBP2, SUN2, SUPT6H, SYK, SZRD1, TAP1, TATDN2, TBC1D2B, TCIRG1, TEP1, TGFB1, THEMIS2, TICAM1, TLN1, TLR2, TMC6, TMEM127, TMEM259,
TNFRSF14, TNFRSF1B, TNIP1, TRAF1, TRAPPC10, TRIM25, TTC7A, TYK2, U2AF2, UBALD2, UBTF, UNC13D, UNC93B1, UPF1, VASP, WAS, WDR1, WDR81, WIPF1, XAB2, XPO6, ZC3H12A, ZDHHC5, ZNF592, ZNF710
